Gene list: mark2
Organism: Homo sapiens
Source: Harmonizome dataset GeneRIF Biological Term Annotations
Set type: biological term
Association: gene-biological term associations from literature-supported statements describing functions of genes
Measurement: association by literature curation
MAP/microtubule affinity-regulating kinase 2. This gene encodes a member of the Par-1 family of serine/threonine protein kinases. The protein is an important regulator of cell polarity in epithelial and neuronal cells, and also controls the stability of microtubules through phosphorylation and inactivation of several microtubule-associating proteins. The protein localizes to cell membranes. Multiple transcript variants encoding different isoforms have been found for this gene. [provided by RefSeq, Jul 2009] (NCBI Entrez Gene Database, 2011)

Genes (6):
MARK1, MARK2, PAK5, PINK1, RAB11FIP2, RAC1
